Phenotype: ceratohyal cartilage (part 1 of 2)
Species: Danio rerio
Database: ZFIN single-gene phenotypes, by affected structure or process
Description: Pharyngeal arch cartilage that is bilaterally paired and the largest cartilaginous component of the ventral hyoid arch.
Identifier: ZFA:0001400
Parent terms: is a pharyngeal arch cartilage; part of ventral hyoid arch
Aspect: zebrafish anatomy

Genes whose perturbation gives this phenotype (284):
- acvrl1: (orientation ceratohyal cartilage) acvrl1<y6/y6> ZDB-PUB-080512-6
- airim: (mislocalised posteriorly) airim<hi572Tg/hi572Tg> ZDB-PUB-020521-9; (bent) airim<hi572Tg/hi572Tg> ZDB-PUB-020521-9
- alcama: (fused with hyosymplectic cartilage) WT + MO4-alcama ZDB-PUB-101122-3
- aldh1a2: (morphology) ba2Tg + MO8-aldh1a2 ZDB-PUB-170214-1
- aldh1l1: (morphology) WT + MO2-aldh1l1 ZDB-PUB-140513-121
- apa: (decreased length) apa<m364/m364> (AB) ZDB-PUB-970210-31; (increased thickness) apa<m364/m364> (AB) ZDB-PUB-970210-31
- arhgef38: (collapsed) WT + CRISPR1-arhgef38 + CRISPR2-arhgef38 ZDB-PUB-221210-9
- atg7 (ATG7 autophagy related 7 homolog (S. cerevisiae)): (decreased length) atg7<sa14768/sa14768> (AB) ZDB-PUB-240322-2
- b3gat3: (structure) b3gat3<hi307Tg/hi307Tg> ZDB-PUB-110110-31; (chondrocyte disorganized) b3gat3<hi307Tg/hi307Tg> ZDB-PUB-110110-31
- b4galt7: (polarity) AB + MO2-b4galt7 ZDB-PUB-191223-18
- barx1: (malformed) barx1<fh331/fh331> ZDB-PUB-130703-13; (decreased size) barx1<fh331/fh331> ZDB-PUB-160409-4; (malformed) barx1<fh330/fh330> ZDB-PUB-130703-13
- bicra: (increased angle to ceratohyal cartilage) bicra<b1404/b1404> ZDB-PUB-201125-8
- bil: (mislocalised posteriorly) bil<m429/m429> (AB) ZDB-PUB-970210-31; (decreased size) bil<m429/m429> (AB) ZDB-PUB-970210-31
- bptf: (increased angle to ceratohyal cartilage) zf195Tg + CRISPR1-bptf ZDB-PUB-170926-13
- brk: (bent) brk<m452/m452> (AB) ZDB-PUB-970210-31
- c1ql4l: (decreased length) WT + MO1-c1ql4l ZDB-PUB-080610-2
- cad: (deformed) cad<sl23/sl23>; sl1Tg ZDB-PUB-140113-22
- camk1da (calcium/calmodulin dependent protein kinase IDa): (hypoplastic) WT + MO1-camk1da ZDB-PUB-131112-5; (decreased angle to ceratohyal cartilage) WT + MO1-camk1da ZDB-PUB-131112-5
- caspa: (inverted) WT + MO1-caspa ZDB-PUB-030117-3; (deformed) WT + MO1-caspa ZDB-PUB-030117-3
- ccdc28b: (malformed) WT + MO3-ccdc28b ZDB-PUB-121005-23
- ccdc32 (coiled-coil domain containing 32): (increased angle to ceratohyal cartilage) zf195Tg + CRISPR2-ccdc32 ZDB-PUB-200422-157; (increased angle to ceratohyal cartilage) zf195Tg + CRISPR1-ccdc32 ZDB-PUB-200422-157
- ccn2a: (decreased size) WT + CRISPR10-ccn2a + CRISPR11-ccn2a ZDB-PUB-241107-10
- ccnk: (decreased distance Meckel's cartilage) WT + MO2-ccnk ZDB-PUB-180821-2; (decreased distance Meckel's cartilage) WT + MO1-ccnk ZDB-PUB-180821-2
- cdkl5: (decreased angle to ceratohyal cartilage) cdkl5<sa21938/sa21938> ZDB-PUB-211217-11; (decreased distance ceratohyal cartilage) cdkl5<sa21938/sa21938> ZDB-PUB-211217-11; (increased angle to ceratohyal cartilage) cdkl5<sa21938/sa21938> (AB) ZDB-PUB-220607-24; 1 more
- cep55l: (disorganized) zf195Tg + CRISPR1-cep55l ZDB-PUB-170308-10; (increased angle to ceratohyal cartilage) zf195Tg + MO3-cep55l ZDB-PUB-170308-10; (increased angle to ceratohyal cartilage) zf195Tg + CRISPR1-cep55l ZDB-PUB-170308-10; 2 more
- cfdp1: (shape) AB + MO1-cfdp1 ZDB-PUB-171107-6
- chd7: (absent) ba2Tg + MO8-chd7 ZDB-PUB-160716-5; (malformed) TU + MO3-chd7 ZDB-PUB-130830-6; (increased distribution) chd7<iaf17/iaf17> ZDB-PUB-240314-5; 3 more
- chn: (absent) chn<b146> (AB) ZDB-PUB-961014-987
- chrna1: (chondrocyte decreased size) chrna1<b107/b107> ZDB-PUB-120815-3; (decreased length) chrna1<b107/b107> ZDB-PUB-120815-3; (chondrocyte morphology) chrna1<b107/b107> ZDB-PUB-120815-3
- chst6: (decreased angle to ceratohyal cartilage) chst6<ibg3/ibg3> (AB) ZDB-PUB-241207-2; (increased angle to ceratohyal cartilage) chst6<ibg1/ibg1> (AB) ZDB-PUB-241207-2
- clcn7: (angle basihyal cartilage) AB + MO1-clcn7 ZDB-PUB-190315-5; (decreased distance palatoquadrate cartilage) AB + MO1-clcn7 ZDB-PUB-190315-5; (decreased length) AB + MO1-clcn7 ZDB-PUB-190315-5; 1 more
- cnbpa (CCHC-type zinc finger, nucleic acid binding protein a): (decreased size) WT + MO2-cnbpa ZDB-PUB-140826-5; (position) WT + MO2-cnbpa ZDB-PUB-140826-5; (malformed) WT + MO2-cnbpa ZDB-PUB-111027-14
- cobll1b: (bent) WT + CRISPR1-cobll1b + CRISPR3-cobll1b ZDB-PUB-221210-9; (decreased size) WT + CRISPR1-cobll1b + CRISPR3-cobll1b ZDB-PUB-221210-9
- cog4: (chondrocyte morphology) cog4<b1311/+>; cog4<b1312/+> ZDB-PUB-190515-5; (chondrocyte disorganized) cog4<b1311/+>; cog4<b1312/+> ZDB-PUB-190515-5
- col11a2: (malformed) WT + MO1-col11a2 ZDB-PUB-090731-13; (mislocalised) WT + MO1-col11a2 ZDB-PUB-090731-13
- colec11: (malformed) WT + MO1-colec11 + MO2-colec11 ZDB-PUB-110131-7
- cpsf1: (morphology) cpsf1<zdfI8a12/zdfI8a12> (AB) ZDB-PUB-110221-22
- creb3l2: (decreased length) WT + MO2-creb3l2 ZDB-PUB-110713-27; (malformed) WT + MO2-creb3l2 ZDB-PUB-110713-27; (malformed) creb3l2<m662/m662> (AB) ZDB-PUB-110713-27; 1 more
- csnk1a1: (morphology) csnk1a1<hi2069Tg/hi2069Tg> ZDB-PUB-060616-39
- cspg4 (chondroitin sulfate proteoglycan 4): (hypoplastic) AB + MO1-cspg4 ZDB-PUB-200403-244; (decreased length) AB + MO1-cspg4 ZDB-PUB-200403-244
- cyp26b1: (fused with ceratohyal cartilage) cyp26b1<ti230g/ti230g> ZDB-PUB-970210-30; (medial region malformed) cyp26b1<b1024/b1024> ZDB-PUB-171212-10; (malformed) cyp26b1<t24295/t24295> ZDB-PUB-081022-34; 2 more
- dcaf7: (aplastic) dcaf7<hi3812Tg/hi3812Tg> + MO1-dcaf7 ZDB-PUB-060616-39
- dcn: (decreased length) WT + MO2-dcn ZDB-PUB-090217-33
- ddrgk1: (morphology) WT + MO1-ddrgk1 ZDB-PUB-170307-5; (decreased length) WT + MO1-ddrgk1 ZDB-PUB-170307-5
- ddx55: (bent) ddx55<hi215Tg/hi215Tg> ZDB-PUB-020521-9
- def6a: (mislocalised posteriorly) WT + MO2-def6a ZDB-PUB-111115-2
- dicer1: (angle ceratohyal cartilage) dicer1<sa9205/sa9205> ZDB-PUB-190308-12
- disc1 (DISC1 scaffold protein): (decreased size) WT + MO1-disc1 ZDB-PUB-081114-9; (malformed) WT + MO3-disc1 ZDB-PUB-110921-39
- dlx1a: (deformed) WT + MO1-dlx1a ZDB-PUB-071227-20; (malformed) dlx1a<ot500/ot500> ZDB-PUB-231002-152
- dlx2a: (malformed) dlx2a<ot501/ot501> ZDB-PUB-231002-152; (deformed) WT + MO2-dlx2a ZDB-PUB-071227-20
- dlx4b: (increased angle to ceratohyal cartilage) WT + MO2-dlx4b + MO3-dlx4b ZDB-PUB-150509-4
- dlx5a: (malformed) dlx5a<ot502/ot502> ZDB-PUB-231002-152
- dmrt2b: (decreased amount) y1Tg + MO3-dmrt2b ZDB-PUB-181021-1; (decreased amount) dmrt2b<ioz21/ioz21> (TU) ZDB-PUB-181021-1; (decreased size) TU + MO3-dmrt2b ZDB-PUB-181021-1; 2 more
- doo: (mislocalised ventrally) doo<m239/m239> (AB) ZDB-PUB-970210-31; (collapsed) doo<m239/m239> (AB) ZDB-PUB-970210-31
- dync1i2a: (increased angle to ceratohyal cartilage) zf195Tg + CRISPR1-dync1i2a ZDB-PUB-190514-2; (obtuse angle to ceratohyal cartilage) zf195Tg + MO1-dync1i2a ZDB-PUB-190514-2; (increased angle to ceratohyal cartilage) zf195Tg + MO1-dync1i2a ZDB-PUB-190514-2; 1 more
- ece1: (fused with hyosymplectic cartilage) WT + MO1-ece1 + MO4-tp53 ZDB-PUB-170122-1; (curved ventral) WT + MO1-ece1 + MO4-tp53 ZDB-PUB-170122-1; (decreased size) WT + MO1-ece1 + MO4-tp53 ZDB-PUB-170122-1
- edn1: (structure) edn1<tf216b/tf216b> ZDB-PUB-981208-27; (decreased size) edn1<tf216b/tf216b> ZDB-PUB-981208-27; (inverted) edn1<tf216b/tf216b> ZDB-PUB-981208-27; 10 more
- efemp1: (posterior side decreased distance ceratohyal cartilage posterior side) efemp1<ulg074/ulg074> (AB) ZDB-PUB-240111-10
- eftud2: (malformed) WT + TALEN2-eftud2 + TALEN3-eftud2 + TALEN4-eftud2 ZDB-PUB-191207-1
- egr1: (malformed) WT + MO4-egr1 ZDB-PUB-121206-47; (malformed) WT + MO3-egr1 ZDB-PUB-121206-47
- eif3ea: (malformed) WT + MO1-eif3ea ZDB-PUB-071001-14; (malformed) eif3ea<hi2470Tg/hi2470Tg> ZDB-PUB-071001-14
- enpp1: (perichondral ossification premature) enpp1<hu4581/hu4581> ZDB-PUB-140608-4; (bone tissue mislocalised) enpp1<hu4581/hu4581> ZDB-PUB-140608-4; (bone mineralization increased occurrence) enpp1<hu4581/hu4581> ZDB-PUB-140608-4
- enpp2: (deformed) AB + MO1-enpp2 ZDB-PUB-160324-4; (chondrocyte disorganized) zf678Tg + MO2-enpp2 ZDB-PUB-160324-4; (chondrocyte increased variability of size) zf678Tg + MO2-enpp2 ZDB-PUB-160324-4; 3 more
- erbb3b: (malformed) AB + MO2-erbb3b ZDB-PUB-231128-3
- erc1b: (increased thickness) kim<m533/m533> (AB) ZDB-PUB-970210-31; (decreased length) kim<m533/m533> (AB) ZDB-PUB-970210-31
- esr1: (deformed) esr1<ulg078/ulg078> (AB) ZDB-PUB-240820-6
- esr2a: (orientation basibranchial) WT + MO2-esr2a ZDB-PUB-110110-11
- esr2b: (decreased length) esr2b<ulg079/ulg079> (AB) ZDB-PUB-240820-6
- esrra: (malformed) WT + MO3-esrra + MO4-esrra ZDB-PUB-151216-21; (malformed) ba2Tg + MO3-esrra + MO4-esrra ZDB-PUB-151216-21; (malformed) y1Tg + MO3-esrra + MO4-esrra ZDB-PUB-151216-21
- ext2: (chondrocyte disorganized) ext2<to273b/to273b> ZDB-PUB-110110-31; (decreased length) ext2<tw25e/tw25e>; y1Tg ZDB-PUB-120809-5
- fac: (kinked) fac<tj13/tj13> ZDB-PUB-970210-29
- faf1: (medially rotated) WT + MO2-faf1 ZDB-PUB-110214-3; (medially rotated) WT + MO1-faf1 ZDB-PUB-110214-3
- fam20b: (morphology) fam20b<b1127/b1127> (AB) ZDB-PUB-110914-16; (chondrocyte morphology) fam20b<b1127/b1127> (AB) ZDB-PUB-110914-16; (hypoplastic) fam20b<b1127/b1127> (AB) ZDB-PUB-110914-16; 1 more
- fam50a: (deformed) WT + MO1-fam50a ZDB-PUB-200728-5; (increased angle to ceratohyal cartilage) fam50a<ck125a/ck125a>; zf195Tg ZDB-PUB-200728-5; (increased angle to ceratohyal cartilage) zf195Tg + MO1-fam50a ZDB-PUB-200728-5
- fbln8: (cartilage morphogenesis process quality) twu34Tg + MO2-fbln8 ZDB-PUB-140513-222
- fer (fer tyrosine kinase): (malformed) ba2Tg + MO2-fer ZDB-PUB-140904-3; (malformed) WT + MO1-fer ZDB-PUB-140904-3; (malformed) WT + MO2-fer ZDB-PUB-140904-3; 1 more
- fgf3: (malformed) AB + MO1-fgf3 ZDB-PUB-130905-15; (aplastic) WT + MO1-fgf3 ZDB-PUB-040826-7
- fgfr3: (perichondral ossification delayed) fgfr3<zf3389/zf3389> (AB) ZDB-PUB-200710-20; (chondrocyte shape) fgfr3<zf3389/zf3389> (AB) ZDB-PUB-200710-20; (chondrocyte mislocalised) fgfr3<zf3389/zf3389> (AB) ZDB-PUB-200710-20; 8 more
- fmr1: (increased angle to basihyal cartilage) WT + MO1-fmr1 + MO2-fmr1 ZDB-PUB-061031-11; (decreased length) fmr1<sib7/sib7> (AB) ZDB-PUB-200213-5
- fn1a: (decreased length) fn1a<kt259/kt259> ZDB-PUB-130904-3
- foxd3: (decreased size) foxd3<m188/m188> (AB) ZDB-PUB-970210-31; (decreased size) foxd3<ct110aRGt/ct110aRGt> ZDB-PUB-121220-10; (malformed) foxd3<ct110aRGt/ct110aRGt> ZDB-PUB-121220-10; 1 more
- foxe1: (inverted) WT + MO1-foxe1 ZDB-PUB-090616-16; (decreased length) WT + MO1-foxe1 ZDB-PUB-090616-16; (kinked) foxe1<rdb2/rdb2> (AB) ZDB-PUB-230331-44
- foxi1: (decreased length) foxi1<m271/m271> (AB) ZDB-PUB-970210-31; (absent) foxi1<m809/m809> ZDB-PUB-990416-2; (hypoplastic) foxi1<hi3747Tg> ZDB-PUB-030425-24; 4 more
- foxl1: (ossification decreased process quality) foxl1<nfl1/nfl1> (AB) ZDB-PUB-220728-10; (decreased size) WT + MO1-foxl1 ZDB-PUB-061222-15; (decreased size) foxl1<nfl1/nfl1> (AB) ZDB-PUB-220728-10
- frk (fyn related Src family tyrosine kinase): (increased angle to ceratohyal cartilage) WT + MO1-frk + MO2-frk ZDB-PUB-220908-8
- fsta: (fused with interhyal cartilage) fsta<el624/el624> ZDB-PUB-170715-7
- ftt: (inverted) ftt<tft9/tft9> ZDB-PUB-160229-5; (decreased size) ftt<tft9/+> ZDB-PUB-160229-5
- furina: (fused with hyosymplectic cartilage) furina<tg419/tg419> ZDB-PUB-060517-6; (fused with hyosymplectic cartilage) furina<b963/b963> ZDB-PUB-060517-6; (fused with hyosymplectic cartilage) furina<td204e/td204e> ZDB-PUB-101122-3; 4 more
- fxyd6: (deformed) WT + MO1-fxyd6 ZDB-PUB-070614-15
- fzd6 (frizzled class receptor 6): (structure) WT + MO2-fzd6 ZDB-PUB-151006-8; (structure) WT + MO3-fzd6 ZDB-PUB-151006-8
- gcm2: (mislocalised ventrally) WT + MO5-gcm2 ZDB-PUB-040826-7
- gdf11: (increased angle to ceratohyal cartilage) gdf11<b1408/b1408> ZDB-PUB-210612-1; (increased angle to ceratohyal cartilage) gdf11<b1407/b1407> ZDB-PUB-210612-1
- gdf6a: (mislocalised medially) gdf6a<s327/s327> ZDB-PUB-100309-17; (obtuse angle to ceratohyal cartilage) gdf6a<s327/s327> ZDB-PUB-100309-17; (overlap with ceratohyal cartilage) gdf6a<s327/s327> ZDB-PUB-100309-17
- gins1: (increased angle to ceratohyal cartilage) gins1<elu11/elu11> ZDB-PUB-200618-8
- gnav1: (mislocalised ventrally) gnav1<uk10/uk10> (AB/TU) ZDB-PUB-240511-4; (increased width) gnav1<uk10/uk10> (AB/TU) ZDB-PUB-240511-4; (decreased length) gnav1<uk10/uk10> (AB/TU) ZDB-PUB-240511-4
- gnptab: (chondrocyte decreased amount) y1Tg + MO1-gnptab ZDB-PUB-150926-4; (malformed) WT + MO2-gnptab ZDB-PUB-091023-51; (chondrocyte increased amount) y1Tg + MO1-gnptab ZDB-PUB-150926-4; 9 more
- gon4lb (gon-4 like b): (increased angle to ceratohyal cartilage) gon4lb<wa74/wa74> (RW) ZDB-PUB-241106-8; (decreased distance head posterior margin) gon4lb<wa74/wa74> (RW) ZDB-PUB-241106-8; (decreased distance head anterior margin) gon4lb<wa74/wa74> (RW) ZDB-PUB-241106-8; 5 more
- gpatch3: (absent) TU + MO1-gpatch3 ZDB-PUB-170412-5
- gpc4: (decreased volume) gpc4<fr6/fr6> ZDB-PUB-151016-16; (decreased length) gpc4<fr6/fr6> ZDB-PUB-151016-16; (chondrocyte decreased size) gpc4<fr6/fr6> ZDB-PUB-151016-16; 8 more
- gper1: (anterior margin decreased distance hyosymplectic cartilage posterior margin) gper1<ulg080/ulg080> (AB) ZDB-PUB-240820-6; (decreased length) gper1<ulg080/ulg080> (AB) ZDB-PUB-240820-6
- grhl3: (hypoplastic) WT + MO2-grhl3 ZDB-PUB-140611-1
- h3-3a: (absent) h3f3a<db1092/db1092> ZDB-PUB-121012-9
- hcfc1b: (malformed) WT + MO1-hcfc1b + MO4-tp53 ZDB-PUB-141005-7; (inverted) WT + MO1-hcfc1b + MO4-tp53 ZDB-PUB-141005-7
- hdac1: (absent) y1Tg + MO1-hdac1 ZDB-PUB-040920-6; (absent) hdac1<hi1618Tg/hi1618Tg> ZDB-PUB-040920-6
- hdac4: (ossification premature) hdac4<aik2/aik2> (AB) ZDB-PUB-190116-6; (ossification premature) hdac4<aik3/aik3> (AB) ZDB-PUB-190116-6; (postero-medial margin increased amount) hdac4<aik3/aik3> (AB) ZDB-PUB-190116-6; 1 more
- hel: (displaced) hel<tg287/tg287> ZDB-PUB-140224-11
- hmgcrb: (decreased size) hmgcrb<s617/s617> ZDB-PUB-160805-4; (morphology) hmgcrb<s617/s617> ZDB-PUB-160805-4; (left side increased angle to ceratohyal cartilage right side) hmgcrb<s617/s617> ZDB-PUB-160805-4; 1 more
- hmgcs1: (morphology) hmgcs1<vu57/vu57> ZDB-PUB-170708-5; (decreased amount) hmgcs1<vu57/vu57>; vu234Tg ZDB-PUB-170708-5; (absent) hmgcs1<vu57/vu57> ZDB-PUB-201120-145
- hot: (mislocalised ventrally) hot<tv49b/tv49b> ZDB-PUB-970210-30; (mislocalised ventrally) hot<tq213d/tq213d> ZDB-PUB-970210-30; (mislocalised ventrally) hot<tl20b/tl20b> ZDB-PUB-970210-30; 2 more
- hspa8: (deformed) WT + MO1-hspa8 ZDB-PUB-070614-15
- hspg2: (decreased distance Meckel's cartilage) AB + MO4-hspg2 ZDB-PUB-210309-5
- htt (huntingtin): (curved caudal) WT + MO1-htt ZDB-PUB-091005-11
- ids: (decreased size) AB + MO1-ids ZDB-PUB-201025-1; (deformed) WT + MO1-ids ZDB-PUB-090921-29
- ihha: (cartilaginous) ihha<hu2131/hu2131> ZDB-PUB-091120-45; (osteoblast absent) ihha<hu2131/hu2131>; zf132Tg ZDB-PUB-091120-45
- irx7: (fused with interhyal cartilage) irx7<el538/el538> ZDB-PUB-151112-6; (decreased size) irx7<el540/el540> ZDB-PUB-210803-8
- itga5: (inverted) itga5<tbfe1/tbfe1> (AB/TU) ZDB-PUB-220623-10
- jag1a: (decreased size) WT + MO4-jag1a ZDB-PUB-121005-12
- jag1b: (decreased size) WT + MO3-jag1b ZDB-PUB-121005-12
- kat2a: (decreased amount) kat2a<co1007/co1007> (AB) ZDB-PUB-181115-3
- kat2b: (decreased amount) kat2b<co1008/co1008> (AB) ZDB-PUB-181115-3
- kat6a: (malformed) WT + MO1-kat6a + MO2-kat6a + MO3-kat6a ZDB-PUB-040510-4; (malformed) kat6a<b719/b719> (AB) ZDB-PUB-040510-4
- kdm6a: (kinked) WT + MO2-kdm6a ZDB-PUB-150819-11; (hypoplastic) WT + MO1-kdm6a ZDB-PUB-130207-17
- kmt2d: (dysplastic) AB + CRISPR14-kmt2d + CRISPR15-kmt2d + CRISPR16-kmt2d ZDB-PUB-240124-10; (increased width) WT + MO5-kmt2d ZDB-PUB-150819-11; (kinked) WT + MO5-kmt2d ZDB-PUB-150819-11; 2 more
- kng1: (shape) WT + MO2-kng1 ZDB-PUB-140722-17; (right angle to whole organism anterior-posterior axis) WT + MO2-kng1 ZDB-PUB-140722-17; (right angle to whole organism anterior-posterior axis) WT + MO1-kng1 ZDB-PUB-140722-17
- kras: (straight) WT + MO3-kras ZDB-PUB-120207-4
- l1camb (L1 cell adhesion molecule, paralog b): (bent) WT + MO2-l1camb ZDB-PUB-101122-3
- lbh: (malformed) WT + MO1-lbh ZDB-PUB-140923-26; (malformed) WT + MO2-lbh ZDB-PUB-140923-26
- lit: (decreased size) lit<m433/m433> (AB) ZDB-PUB-970210-31; (mislocalised posteriorly) lit<m181/m181> (AB) ZDB-PUB-970210-31; (bent) lit<m181/m181> (AB) ZDB-PUB-970210-31; 2 more
- lix1l: (inverted) WT + MO1-lix1l ZDB-PUB-130416-20
- lmna: (mislocalised posteriorly) WT + MO5-lmna ZDB-PUB-110512-13
- lmod3: (left side increased angle to ceratohyal cartilage right side) lmod3<sa13018/sa13018> (TU) ZDB-PUB-220212-10
- loxl3b: (malformed) WT + MO1-loxl3b ZDB-PUB-110124-1
- lpar1: (chondrocyte disorganized) zf678Tg + MO1-lpar1 ZDB-PUB-160324-4; (deformed) AB + MO1-lpar1 ZDB-PUB-160324-4; (chondrocyte increased variability of size) zf678Tg + MO1-lpar1 ZDB-PUB-160324-4; 2 more
- lrp13b: (disoriented) lrp13b<au29/au29> (AB) ZDB-PUB-191120-10
- lrp5: (orientation ceratohyal cartilage) WT + CRISPR1-lrp5 + CRISPR2-lrp5 ZDB-PUB-150630-2; (increased angle to ceratohyal cartilage) AB + CRISPR3-lrp5 ZDB-PUB-210507-19; (decreased length) AB + CRISPR3-lrp5 ZDB-PUB-210507-19; 2 more
